# NQO1

Organism: Homo sapiens
Source: Harmonizome dataset Pathway Commons Protein-Protein Interactions
Set type: interacting protein
Association: protein-protein associations from low-throughput or high-throughput protein-protein interaction data
Measurement: association by data aggregation

NAD(P)H dehydrogenase, quinone 1. This gene is a member of the NAD(P)H dehydrogenase (quinone) family and encodes a cytoplasmic 2-electron reductase. This FAD-binding protein forms homodimers and reduces quinones to hydroquinones. This protein's enzymatic activity prevents the one electron reduction of quinones that results in the production of radical species. Mutations in this gene have been associated with tardive dyskinesia (TD), an increased risk of hematotoxicity after exposure to benzene, and susceptibility to various forms of cancer. Altered expression of this protein has been seen in many tumors and is also associated with Alzheimer's disease (AD). Alternate transcriptional splice variants, encoding different isoforms, have been characterized. [provided by RefSeq, Jul 2008] (NCBI Entrez Gene Database, 1728)

Genes (549):
AARS1, ABCE1, ACAT1, ACO2, ACP1, ACSM3, ACTC1, ACTN4, ACTR2, ACTR3, ADAMTSL4, AFDN, AIMP2, AK2, AKR7A2, ALDH18A1, ALDOA, ALYREF, ANKHD1, ANKRD17, ANP32B, ANXA1, AP2A1, AP2M1, AP2S1,
APOE, APRT, ARCN1, ARF5, ARL2, ARPC3, ATAD3A, ATP5F1A, ATP5F1B, ATP5F1C, ATP5ME, ATXN2L, BAG3, BLVRB, BOLA2, BUB3, BYSL, CACYBP, CAD, CAPN1, CAPNS1, CAPRIN1, CAPZA1, CAPZB, CBL,
CBX3, CCAR1, CCT2, CCT3, CCT4, CCT5, CCT6A, CCT7, CCT8, CD2AP, CDK1, CFL1, CHCHD3, CHD4, CHMP2A, CHMP4B, CIRBP, CLIC1, CLTA, CLTC, CNBP, CNOT1, COASY, COPA, CORO1C,
CPSF7, CRKL, CSE1L, CSNK1A1, CSNK2B, CTSD, CTSH, CYCS, DARS1, DAZAP1, DBN1, DDOST, DDX1, DDX17, DDX18, DDX21, DDX39B, DDX3X, DDX42, DDX5, DDX6, DECR1, DHX15, DHX16, DHX30,
DIAPH1, DNAJB1, DNAJC7, DNM2, DNMT1, DRG1, DYNC1H1, EBNA1BP2, EDC4, EEF1B2, EEF1D, EEF2, EFTUD2, EIF2S1, EIF3A, EIF3C, EIF3D, EIF3E, EIF3I, EIF3K, EIF3L, EIF4A3, EIF4E, EIF4G1, EIF4G2,
EIF4H, ELAVL1, EMD, EPN1, EPRS1, EPS15, EPS15L1, ERLIN1, ESD, ESYT1, ETF1, FARSB, FASN, FBL, FERMT3, FKBP4, FLNA, FLNB, FLNC, FLOT1, FN1, FSCN1, FUBP1, FUBP3, FUS,
G3BP1, GALK1, GANAB, GAPDH, GART, GCN1, GLRX3, GMPS, GNAI3, GNB1L, GOLGA7, GP1BB, GRB2, GSTK1, GSTP1, GTF2B, H1-10, H1-4, H2BC13, H3-4, H4C6, HADHA, HBA2, HBE1, HBG1,
HBG2, HBZ, HEATR1, HIP1, HIP1R, HK2, HMGA1, HMGB2, HNRNPA0, HNRNPA1, HNRNPA2B1, HNRNPA3, HNRNPAB, HNRNPC, HNRNPD, HNRNPDL, HNRNPH1, HNRNPH3, HNRNPK, HNRNPL, HNRNPM, HNRNPR, HNRNPU, HP1BP3, HSD17B10,
HSP90AA1, HSP90AB1, HSPA1B, HSPA4, HSPA5, HSPA8, HSPA9, HSPB1, HSPD1, HSPE1, IARS1, IGF2BP1, IGF2BP2, IGF2R, IGHG1, ILF2, IMMT, ING1, INPPL1, IPO5, IPO7, IST1, ITGA4, ITGA5, ITSN2,
KHSRP, KIDINS220, KIF2C, KPNA2, KPNB1, KRT16, KRT19, KRT2, KRT6A, KRT8, KRT9, LAMB1, LARP1, LARS1, LDHA, LGALS1, LMNA, LMNB1, LONP1, LRPPRC, LRRC59, LSM3, LYPLA1, LYPLA2, MACF1,
MACROD1, MACROH2A1, MAP4, MAPK1, MAPRE1, MARS1, MATR3, MBNL1, MCM2, MCM4, MCM5, MCM7, MDN1, MEMO1, MIF, MRPL19, MRPL43, MRPS23, MRTO4, MTHFD1, MTREX, MYBBP1A, MYH9, MYL6, MYO18A,
NAA15, NAA38, NACA, NAPA, NDUFA2, NDUFS1, NDUFS3, NEDD8, NFE2L2, NONO, NOP56, NSUN2, NTPCR, NUCLEOLIN, NUDC, NUDT21, NUP155, NUP188, NUP210, NUP214, NUP93, PABPC1, PABPC4, PAFAH1B3, PAICS,
PARP1, PCBP1, PCBP2, PCM1, PCMT1, PDCD10, PDCD6, PDCD6IP, PDHA1, PES1, PFDN2, PFKL, PFKP, PFN1, PGAM5, PHB1, PHB2, PHF5A, PHGDH, PI4KA, PICALM, PIK3R2, PIN1, PLEC, PMVK,
PNP, POLDIP3, PPA1, PPIA, PPID, PPIH, PPIL1, PPP1CA, PPP1CB, PPP1CC, PPP2R1A, PPT1, PRDX1, PRDX2, PRDX6, PRKDC, PRMT1, PRMT5, PRPF3, PRPF8, PRRC2C, PSMA1, PSMA4, PSMA7, PSMB1,
PSMB2, PSMC5, PSMC6, PSMD11, PSMD12, PSMD13, PSMD2, PSMD3, PSMD9, PSME3, PTBP1, PTGES3, PTPN11, PTPN23, PUM1, PYCR1, QARS, QKI, RAB10, RAB35, RAC1, RAC2, RACK1, RAN, RANBP1,
RAP1B, RAP2B, RARS1, RAVER1, RBM14, RBM3, RBM4, RBMX, RCC1, RCC2, RFC4, RPA1, RPL10, RPL10A, RPL11, RPL12, RPL13, RPL13A, RPL15, RPL17, RPL18, RPL18A, RPL19, RPL21, RPL22,
RPL23, RPL23A, RPL26, RPL3, RPL30, RPL31, RPL32, RPL35, RPL38, RPL4, RPL5, RPL6, RPL7, RPL7A, RPLP0, RPN1, RPS11, RPS13, RPS14, RPS15A, RPS18, RPS19, RPS2, RPS20, RPS21,
RPS23, RPS24, RPS26, RPS27, RPS28, RPS3, RPS3A, RPS4X, RPS5, RPS6, RPS7, RPS9, RPSA, RSL1D1, RUVBL2, S100A7, S100A8, SAR1B, SARS1, SART3, SCAP, SCRIB, SDCBP, SDHA, SDHB,
SEC24C, SEC31A, SEPTIN7, SF1, SF3B3, SFPQ, SLC25A5, SLC2A1, SLIRP, SMARCA4, SMARCA5, SMCHD1, SND1, SNRNP200, SNRNP70, SNRPD1, SNRPD2, SNRPD3, SNRPF, SNX3, SPTBN1, SRI, SRM, SRP14, SRP9,
SRSF1, SRSF6, SRSF9, SSRP1, STAT5B, STIP1, STMN1, STOM, STON2, STUB1, SUMO1, SYK, SYNCRIP, TAGLN2, TARDBP, TARS1, TBC1D15, TCERG1, TCP1, TFAM, TIAL1, TMPO, TNPO1, TOMM34, TOP1,
TOP2A, TP53, TP63, TPR, TRAP1, TTC9C, TTLL12, TUBB, TUBB4B, TUBB6, TUFM, TXN, TYMS, U2AF2, UBAP2L, UBC, UBE2M, UBE2NL, UBL5, UBR4, UCK2, UPF1, UTP18, VAMP8, VAPA,
VARS1, VASP, VCAM1, VCL, VCP, VDAC1, VDAC2, VIM, VPS35, VTA1, WDR36, XPO1, XPO5, XRCC5, XRCC6, YARS1, YBX1, YES1, YTHDF1, YTHDF2, YWHAB, YWHAE, YWHAZ, ZYX

Link: http://www.ncbi.nlm.nih.gov/gene/1728
